# Branchio-Oculo-Facial Syndrome

Organism: Homo sapiens
Source: Harmonizome dataset DisGeNET Gene-Disease Associations
Set type: disease
Association: gene-disease associations curated from genetic association studies
Measurement: genetic association by data aggregation from genome-wide association and other genetic association studies

Genes (8):
AP2A1, EYA1, GRHL3, IRF6, KCTD1, SIX1, SIX5, TFAP2A

Link: https://www.disgenet.org/browser/0/1/0/C0376524
